GO term: myofibril assembly
Species: Homo sapiens
Database: Gene Ontology annotations
Description: Formation of myofibrils, the repeating units of striated muscle.
Identifier: GO:0030239
Parent terms: is a cellular component assembly involved in morphogenesis; is a actomyosin structure organization; is a supramolecular fiber organization; is a membraneless organelle assembly; part of striated muscle cell development
Child terms with annotated genes: skeletal myofibril assembly (9); sarcomere organization (40); sarcomerogenesis (3); cardiac myofibril assembly (15); striated muscle myosin thick filament assembly (3)
Aspect: biological process
Evidence codes: IBA biological aspect of ancestor; IEA electronic annotation; ISS sequence or structural similarity; TAS traceable author statement

Genes annotated directly (4):
- KLHL41 (kelch like family member 41): involved in, ISS; IEA
- MYH6 (myosin heavy chain 6): involved in, ISS
- MYOZ1 (myozenin 1): involved in, TAS PMID:11114196
- CAPN3 (calpain 3): involved in, TAS PMID:9642272; ISS

Genes annotated directly: involved in, IBA (11):
- FLII (FLII actin remodeling protein)
- LMOD1 (leiomodin 1)
- LMOD2 (leiomodin 2)
- LMOD3 (leiomodin 3)
- MYL9 (myosin light chain 9)
- NEURL2 (neuralized E3 ubiquitin protein ligase 2)
- PGM5 (phosphoglucomutase 5)
- TMOD1 (tropomodulin 1)
- TMOD2 (tropomodulin 2)
- TMOD3 (tropomodulin 3)
- TMOD4 (tropomodulin 4)

Further genes annotated to more specific terms (48):
- TCAP (titin-cap)
- NEB (nebulin)
- OBSL1 (obscurin like cytoskeletal adaptor 1)
- MYH3 (myosin heavy chain 3)
- KRT19 (keratin 19)
- TNNT2 (troponin T2, cardiac type)
- TTN (titin)
- MYLK3 (myosin light chain kinase 3)
- ACTA1 (actin alpha 1, skeletal muscle)
- CSRP3 (cysteine and glycine rich protein 3)
- MYOM1 (myomesin 1)
- ADPRHL1 (ADP-ribosylhydrolase like 1)
- CASQ1 (calsequestrin 1)
- FHOD3 (formin homology 2 domain containing 3)
- ACTC1 (actin alpha cardiac muscle 1)
- TNNT3 (troponin T3, fast skeletal type)
- SIX4 (SIX homeobox 4)
- MYBPC3 (myosin binding protein C3)
- CSRP1 (cysteine and glycine rich protein 1)
- CASQ2 (calsequestrin 2)
- MYOZ2 (myozenin 2)
- MYOZ3 (myozenin 3)
- CFLAR (CASP8 and FADD like apoptosis regulator)
- NRAP (nebulin related anchoring protein)
- MYL2 (myosin light chain 2)
- PLEC (plectin)
- MYH11 (myosin heavy chain 11)
- KRT8 (keratin 8)
- WDR1 (WD repeat domain 1)
- BMP10 (bone morphogenetic protein 10)
- CSRP2 (cysteine and glycine rich protein 2)
- FLNC (filamin C)
- PDGFRB (platelet derived growth factor receptor beta)
- PDGFRA (platelet derived growth factor receptor alpha)
- NEBL (nebulette)
- OBSCN (obscurin, cytoskeletal calmodulin and titin-interacting RhoGEF)
- ACTN2 (actinin alpha 2)
- MYOM2 (myomesin 2)
- PROX1 (prospero homeobox 1)
- MYPN (myopalladin)
- MYBPC1 (myosin binding protein C1)
- MYOM3 (myomesin 3)
- TPM1 (tropomyosin 1)
- ANKRD1 (ankyrin repeat domain 1)
- MYBPC2 (myosin binding protein C2)
- MYBPH (myosin binding protein H)
- TNNT1 (troponin T1, slow skeletal type)
- SYNPO2L (synaptopodin 2 like)
